histone H3K4 trimethyltransferase activity
Danio rerio, Gene Ontology annotations

Catalysis of the reaction: L-lysyl4-[histone H3] + 3 S-adenosyl-L-methionine = 2 H+ + N6,N6-trimethyl-L-lysyl4-[histone H3] + 3 S-adenosyl-L-homocysteine. This reaction is the successive addition of three methyl groups to the unmethylated lysine residue at position 4 of histone H3, producing histone H3K4me3.

Identifier: GO:0140999
Synonyms: histone H3K4 trimethylase activity; histone lysine N-trimethyltransferase activity (H3-K4 specific)
Parent terms: is a histone H3K4 methyltransferase activity
Aspect: molecular function
Evidence codes: IEA electronic annotation; ISS sequence or structural similarity

Genes annotated directly (2):
- prdm9 (PR domain containing 9): enables, IEA; ISS
- setd1ba (SET domain containing 1B, histone lysine methyltransferase a): enables, IEA; ISS

Genes annotated directly: enables, IEA (5):
- nsd2 (nuclear receptor binding SET domain protein 2)
- smyd1a (SET and MYND domain containing 1a)
- smyd2b (SET and MYND domain containing 2b)
- smyd2a (SET and MYND domain containing 2a)
- smyd3 (SET and MYND domain containing 3)
